# Conduct Disorder

Organism: Homo sapiens
Source: Harmonizome dataset HuGE Navigator Gene-Phenotype Associations
Set type: phenotype
Association: gene-phenotype associations by automated GWAS curation
Measurement: genetic association by text-mining

A specific developmental disorder marked by a pattern of repetitive behavior wherein the rights of others or social norms are violated. (Human Disease Ontology, DOID_12995)

Genes (42):
ADAM10 ARHGAP15 BDNF BUB1 C1QTNF7 CAMK2A CHN1 CKAP2L COBLL1 COMT CSRNP3 CXCR2 DBH DRD2 DRD4 DRD5 EHBP1 ERMN FARP2 GABRA2 HAAO HTR2A LRP2 MAOA MAOB
MEMO1 MGAT5 MTIF2 NTSR2 OXTR PPM1G PPP1R1C PRKCG PRKRA PUS10 ROBO2 SLC6A3 SLC6A4 TPH1 TRIB2 TTL VWC2L
